Gene set: DG(14:0/0:0/18:3n6)
Species: Homo sapiens
Database: Harmonizome dataset HMDB Metabolites of Enzymes
Link: http://www.hmdb.ca/metabolites/HMDB55968
Set type: metabolite
Association: protein-metabolite associations by manual literature curation
Measurement: association by literature curation

Genes (108):
PITPNM1, CDS1, PRKD1, LIPE, PNLIPRP3, PNLIPRP2, DGKH, MOGAT2, PRKD2, DGKQ, UNC13A, ROCK1, CDC42BPA, KSR2, SGMS2, VAV3, PLCD1, TRPC3, DAGLB, PLCG1, BRAF, DGKB, DGKA, RASGRP2, CIT,
PLCH2, PNLIPRP1, ARHGEF28, PNPLA3, CDC42BPB, CDIPT, TRPC6, RAF1, PRKCG, MOGAT3, PNLIP, PLPP1, PRKD3, PLEKHM1, DGKD, RASGRP4, RASSF1, PRKCD, PLCB3, ARHGEF2, PNPLA2, PRKCH, DGKI, AWAT1, KSR1,
SLC27A1, TNS2, ARHGAP29, PRKCE, LIPC, PLPP3, PLCH1, DEF8, VAV2, GAL3ST1, SGMS1, DGAT2, DGAT2L6, PLCB4, LIPG, UNC13B, PLCB2, AKAP13, TRPC7, PRKCZ, DAGLA, MYO9B, RASGRP1, PLCB1, MOGAT1,
PLCG2, PRKCB, PLEKHM3, CDS2, AWAT2, DGKG, LPL, PRKCI, PRKCQ, CHPT1, CEL, PLCE1, CDC42BPG, DGKE, ARAF, LIPF, PLCZ1, ROCK2, PRKCA, PNPLA4, PGS1, PLCD3, GMIP, STAC3, PLCD4,
UNC13C, DGAT1, AGK, PCYT1A, ARHGAP45, RAPGEF2, PLPP2, DGKK
